Organism: Mus musculus
Source: miEAA, miRTarBase mature

microRNAs (7):
- mmu-miR-136-5p
- mmu-miR-26a-5p
- mmu-miR-291a-5p
- mmu-miR-291b-5p
- mmu-miR-425-5p
- mmu-miR-466l-3p
- mmu-miR-9-5p

microRNA set: Tmem136
